Transcription factor: MTA2 (metastasis associated 1 family member 2) (part 1 of 3)
Species: Homo sapiens
Database: TFLink, small- and large-scale evidence

Targets (7519):
ARFGEF2, CASP7, SOX6, VMP1, SHOX, FAM76B, BCL2L2, TBXA2R, TMEM233, GSTA4, KMT5B, RTL10, KHDRBS3, MGP, SCPEP1, NEK8, CSAD, BMP6, CDK5RAP1, PRKAB1, CTDNEP1, USP16, CCDC74B, RTEL1, PGAM5,
FADS1, DYNLT4, GZMM, TMEM62, FTCD, H2BC15, GGT7, MYL9, PECR, ARHGAP6, TDRD7, SPTA1, NPTXR, SLC61A1, MYL3, MLXIPL, PTBP2, CFAP92, MMP19, ZNF558, KLHL7, GALNT5, NAPA, CUL1, CTC1,
NBAS, SGMS1, DLST, SLC25A13, YJU2B, NUP98, ZC3H11A, KISS1R, H2BC18, PSMD14, UTP25, LAP3, CCT2, CTDSPL2, SMYD2, ROBO1, USP42, SIRT4, NTMT1, CDKN1B, RNF41, ATAD3A, ADGRD1, AP1G1, GGA3,
PSMC5, TPM2, ZFP91-CNTF, PAFAH1B2, LIMA1, DNMT3B, SELENOI, FTSJ3, FKBP8, CENPV, CCDC22, SPIRE2, ATP5MG, SMIM12, MYL6, KRT28, MLLT1, TNRC6C, APCDD1L, ENOPH1, RNF217, THAP4, ASB8, PRKD2, TGOLN2,
HK1, C8orf58, PRRG2, IL1R1, PSMA1, FUZ, BCL9, SUPT7L, WDR4, METTL8, FLVCR1, ARHGEF37, METTL9, NUP188, PLSCR3, RERG, SUV39H2, FIP1L1, PDE4A, NCKIPSD, ICAM2, NUDT17, FOLR3, CRYAB, CACNA1A,
CTSB, NDUFAF7, TRPS1, PIP5K1C, ZNF33B, SPDL1, TP53INP1, ATL2, DUS3L, FHIP2B, DNAAF8, B9D2, GMEB1, LAMB2, CD63, AP2B1, ZNF841, ITPR2, CNOT2, PRX, KIFC2, PRMT6, ARPP19, MITD1, SLC1A5,
LENEP, MRPS27, FGFR1OP2, CASTOR3P, AFG2B, GEN1, PPM1H, UIMC1, ACTN1, ZNF585B, MAP1A, ATP9A, PORCN, KCTD11, PIGB, H6PD, MYO9A, FERMT1, GRAMD4, MUC3A, TNRC6B, SMIM29, TSC22D4, MYL4, CALM2,
FBLN2, DIMT1, STN1, SLC75A1, FUT2, KIAA1143, CPT1C, POLD4, ZNF320, SUGT1, TGIF2, XPO4, PKM, RPL34, CCT7, TMA16, ANK3, STARD4, SNRPB, VPS37C, SCLT1, ARMC8, SCFD1, PHF11, MRPL22,
RFC1, TOMM40, RHOBTB1, SERTAD3, BNIP3, APLNR, CASS4, PSMB3, HERPUD1, FHIP1B, P4HTM, TAFA2, SLC26A8, PRMT5, SSMEM1, ZPBP, GDF11, FARSA, TERF2IP, GALNTL5, HESX1, GGN, SPRING, BIN3, DDX59,
PSMA4, KRT8, IMMT, GRPEL2, CERS4, SEMA4C, TMED2, IKZF1, MICOS13, METTL25, HNRNPL, KBTBD2, ZNF511-PRAP1, KCNN3, SLC25A36, PITPNA, DNHD1, ANGEL2, TWNK, RANGRF, ATF6, SFT2D3, ATXN7L2, RPL7A, PHLDB2,
KRTAP16-1, MCM5, RUSC2, CSRNP1, ARMC9, COX7A2L, DUSP2, PTPRA, TNNC2, NUP85, BCLAF1, MARCHF6, ZNF321P, STYXL1, EPB42, NHERF1, BROX, PAK1, PDZD8, SCYL2, RAPGEF2, TSSK3, RBM6, SRP72, ZNF275,
CLEC7A, RD3L, HSPA9, CCS, VCPIP1, KEAP1, MFAP1, SCAF11, NSMCE3, ZFAND3, MRRF, STRN, ZNF425, CTNNB1, TFEB, ADGRA3, ADAM15, CSNK2B, LOC645967, RHOG, KIAA0513, FZD4, SGIP1, PDZD7, ASB3,
WDR62, LAMTOR2, WT1, DNMT3A, DENND2D, TOR1AIP1, CPOX, PMVK, VEGFB, ORC2, SPEG, ALKAL2, GPR160, NUDT15, GPR108, XRCC3, UBE2L6, UPF2, PKP4, FN1, ZNF780A, SLC25A4, CLEC2D, RBM25, NR2C1,
PIPOX, STK11IP, HIGD2B, BCL2L13, LPGAT1, CTBS, MRPL41, ACBD5, SIDT2, PABIR3, ZNF593, LY6E, CRLS1, ADARB1, NLRC3, GNB2, FKBPL, INKA1, MED13L, IRF6, QTRT1, WDR59, SPRY2, GINM1, TNNI2,
MSLNL, GSTM4, PPP1R35, SCRT2, HP1BP3, KRT15, SLC25A39, PIK3CG, BCAR3, PLXNB3, RHOH, CLIC3, ERP29, RASGRP2, AIG1, AGK, PDHB, FOXJ3, COX16, CISD2, ARHGEF2, RBBP6, SLC43A1, POU6F1, C14orf93,
GRIPAP1, KEL, LGI4, HSP90AB1, TXNDC12, MIP, SYDE2, PCDH12, SPRED3, CFAP221, PDGFRB, CCDC136, GOLGA2, MAN2C1, SH2D2A, H2AC4, PIGC, USP11, SNAP29, STX17, C12orf60, GEMIN6, KLK15, INPP5B, DCTN6,
KCNH6, ATP11A, DYNLL1, ERFL, MTFP1, ARID4B, FPR2, FAM50A, TTYH1, NUP37, AXDND1, TGFBR1, CDKAL1, TMEM234, MAN2A2, PPP1R16A, FAM124B, MTFR2, RAB19, CYGB, LRCH4, SEPTIN5, TET2, NANP, NGLY1,
NEK7, TNFRSF11A, UNK, ANKRD53, RNF43, ECPAS, ZNF747, KDM6B, NSMCE1, LMF1, HPCAL1, CDADC1, VSNL1, ZBTB6, COL6A1, RMC1, DDOST, ERCC6L2, MAP4K2, UBALD1, ZNF710, SUMO2, DGKQ, PALS2, HMX3,
PALM, HNF4A, ANKRD10, CACNB1, RPL22, PIGX, NDUFS1, PLD3, SKP2, CSTF3, ZNF500, MTSS2, SHF, FRMD4B, HPS3, MRPS35, APBB3, PLCB3, TRGV3, ZNF326, RIDA, ZNF234, FDXR, CYP51A1, BAG3,
HPS6, ARMC1, DDX1, TSPAN10, XPNPEP3, KCNG3, CTNND1, KLF13, DDIT3, ANXA2, RCAN3, ZNF496, LSR, HNRNPK, FERMT3, LUC7L2, FBXO32, LEPROTL1, GSDME, NOLC1, ART4, TSPAN1, KIZ, DHDH, SIGMAR1,
P2RY1, HSPE1, STARD8, ZC2HC1A, BMPR1A, LRRC56, GAB1, SSBP3, SLC38A8, BBS2, PRPF31, KAT5, HNRNPA0, CBARP, TLR4, POLR3B, EIF4G2, IFI27L1, LMBRD1, RNF114, POLR1A, KNTC1, TSPAN32, SLC9A8, SMCHD1,
TTC19, ZNF19, BPNT1, STX16, ARMH2, SNRNP200, C1orf116, ZNF561, RFXANK, EPS8L2, TXNDC17, PARK7, MSRB1, UBE2R2, LRP1, SERHL2, SEC63, GSE1, CD3G, MAZ, TMEM223, PTGIR, SMIM38, TRERF1, CAMTA2,
ISOC1, PRCP, SLC30A1, ACVR2A, PMPCA, SPPL3, FAM228B, FBXO33, TUT4, BTF3L4, PDZD9, HOXB9, PRDM15, SLC2A1, GPR21, RCSD1, JMJD8, KLF3, NDUFS3, KMT5C, RNF11, CHCHD10, WDFY1, MAD2L1BP, SEC24B,
FAH, CYBA, SPHK2, ZBTB41, KDM7A, USP28, NBEAL2, LRCH1, ISL2, TMEM132B, MTCL2, EMX1, ATXN7, HDHD3, PSAP, TICAM2, PTK7, NOP16, CRK, CDH23, GPATCH3, COPS7A, AFDN, EGLN2, SEMA6A,
CPNE6, CYB561A3, SIRT5, LTO1, SRCAP, PLIN5, PRPSAP2, REX1BD, ADAMTS6, GGACT, SLC25A19, CD300A, SERAC1, EDF1, ACP5, INTU, ARHGAP30, SMARCC1, RARA, TMEM181, RWDD2A, HES1, LONP2, RREB1, OTUD1,
ATP6V0C, ALDH1B1, H2BC26, NCSTN, PPM1B, PRSS22, GPAM, INAFM2, HSPB2-C11orf52, ACSM3, SETD3, GADD45B, IFNA2, ORAI3, SPATC1L, SPRED2, SEC24A, ECI2, PES1, AKAP9, ANKDD1B, CELA2B, ICE1, MTSS1, SNX25,
INSR, ISYNA1, PKN2, TTC31, INO80D, FEM1A, MDC1, ANXA2R, E2F6, EML3, CCDC171, CD1D, ACP2, ALKBH2, FBXL12, SMS, PRKCD, FLII, ZNF598, SLC40A1, KCTD18, NELFE, RAB4A, IRAG2, HNRNPU,
CREB5, UHRF2, RAB11FIP1, SEC14L1, SLC27A1, EIF1, GORAB, UROD, NPR1, H2AC21, TLCD3B, PAX4, PODNL1, BARHL1, PA2G4, TNFRSF8, HRC, SNCG, TPD52L2, INTS9, TRIB1, CYB561D1, CCZ1B, LAPTM4B, PYM1,
THSD8, HES4, BAHCC1, KCNAB2, FASTKD5, NDUFA1, ZBTB17, TBC1D4, CEP85L, GNLY, CLCN3, PDE6G, CARM1, DAP, MAP3K4, GPR157, PDS5A, CHRND, HLA-DMA, C19orf47, ZNF721, PGGHG, MZF1, DNAJB11, GCK,
POLH, ATXN7L3, RING1, TMPPE, CEP135, NT5M, ATG4B, RNF6, CTDSPL, PHAX, KMT2D, CLCN2, DHX35, ZNF513, SEC24C, SYNE2, PGBD3, ERCC1, TMEM37, NUDT9, FASN, BECN1, C5AR2, HBP1, PSMA3,
AP3M2, ALG8, HSH2D, USP49, TMEM208, SCAI, TRIM17, TRIM46, HACD1, BRAT1, PHC3, TYRO3, CCDC88B, TNRC6A, STAR, SERTAD2, CDC50A, LPCAT4, PCOLCE, NCEH1, ZNF79, PPP1R12A, ARRDC3, S100Z, GMEB2,
ZC3H12A, LRWD1, DRC7, POLG2, CLTCL1, BANP, DMC1, IL15RA, SLC46A1, FAM120A, CCDC90B, RPL36A, STX2, COG1, MARCHF9, HNRNPH2, YOD1, GRAMD1C, SSNA1, PRXL2B, ACAA1, DTYMK, RPP21, AIDA, BCL3,
ST6GAL1, MAP7, TRIP6, PHF21A, UROS, TMEM167B, RELL1, DPAGT1, MBOAT1, CLU, SGPP2, APBB1, SCAF4, DCUN1D5, ISCA2, C11orf65, HEATR1, TSFM, TIAL1, SENP3, EMD, CREB3L4, DHX36, DDX51, ASPSCR1,
ZNF555, CFAP95, ZNF688, SMARCA2, RPAP3, HSPE1-MOB4, IBTK, FAR2, CSNK1G1, UBE2L3, ZNF843, PUSL1, SSBP1, ZNF528, NUDT8, CLIC1, KLK2, CALY, RPRM, UPP1, IL16, ZNRF2, KLHL11, ABCC1, FKSG49,
PPID, ADAMTS4, GPATCH8, UNC13D, RPTOR, IL4I1, SLC48A1, NOL11, C8orf88, PUS7, POMK, NUDT4B, CHST12, NDC80, UVSSA, HK2, MIPOL1, RFX1, PCSK6, PHF20, ENOSF1, SYT11, TOMM5, KIF2A, IL6ST,
TMEM256-PLSCR3, VNN2, PAXBP1, POU2F1, CEACAM21, SRSF4, ROMO1, NBPF9, DPP9, LACTB, SNTB2, PPIP5K2, PPIH, SNX16, AMBRA1, APOM, TSEN54, CCHCR1, PEAR1, GABARAPL1, SNRPE, EIF6, IMMP2L, DEDD, GRIN2D,
COMMD6, RLF, FBXL13, FNDC4, CDC42EP5, USF1, TENT5A, ZFPM2, ALDOC, ZNF106, CD86, NFIL3, ARRB2, WNT2B, PLD1, ALDH1A2, KCNJ14, ABHD11, DTNB, MRM3, SLC35G1, HAUS5, GATA1, MS4A2, KYAT1,
PRKCH, KLHL32, SRPRA, ZNF490, SZRD1, NAE1, RBL2, SPTB, AHNAK2, NDUFB1, PIERCE2, RPS12, MIX23, NPW, NCOA2, PPP1R14A, SLC46A2, SLU7, CCT4, VAMP2, MRPS21, PTPN12, SYMPK, RRM2, ENPP3,
VAPA, CRTC1, BCCIP, TYW5, LMO2, TMEM256, TP53, FKBP1B, GMFG, PFKM, EIF3I, EFNB3, CHP2, DAO, PPDPF, ASF1A, LIN7B, MMS19, GALE, TMEM183A, LRRC71, LAIR1, HNRNPUL1, MAP3K1, MSANTD3,
SLC39A3, IRF2, ACVR1, AQR, NUDT22, GRINA, SNX29, RANGAP1, CMTM3, RIMBP3, LAPTM4A, DLL3, MICU1, PCYT2, TRIM28, DNAJC11, SYPL1, FYRD1, SLC23A2, MBTPS2, MAGOHB, ZNF672, ATRAID, TRMT112, JMJD4,
PAFAH2, TMEM33, CMC1, SESN1, CELF3, RASAL1, ARAP3, DUS1L, ARMC12, MRPL27, MKS1, USO1, SDR39U1, RASSF2, HAVCR2, MED24, IKZF5, DMTF1, INO80B, PACSIN1, HJV, CRELD1, RPL17-C18orf32, PIAS4, RPL39,
PLCD3, CNBD2, ZFP36, TMUB2, MCF2L2, TAF6L, ITPKC, ZNF48, FBXL6, HYCC1, MACROD1, PTPRF, RBM3, CIZ1, SETBP1, TMEM239, CEACAM7, ADAMTS3, ZNF655, UFL1, NR2F1, PBX1, AIP, SLC17A7, C11orf96,
FCRLB, GTF2H3, CROT, ACBD6, HAUS8, TMEM266, CSF3, MCRIP1, CCDC163, CHD4, RTN2, ITGA11, RUNX1T1, B4GALNT1, IMP4, PRR3, BTG1, GTPBP2, TUBB4B, APLP2, TCAP, ZNF628, COQ4, ADSL, KNL1,
HADHB, PHLDA2, RLN3, CD2BP2, RIPK1, DERL1, ADD1, PUS7L, SH2D7, CDK7, TIRAP, PP2D1, AAK1, IFT25, PEBP1, APOC1, UGT2B7, ARID1A, SOD1, ANKS1A, ZNF581, PIK3R3, CSK, WWTR1, HJURP,
NOD2, ARHGEF18, POU2F3, ADCK1, SLC25A10, BNIP3L, OGG1, ZNF26, KLHL6, ZSCAN26, TYROBP, HBG1, GCSAML, ATG4D, ZNF212, APOC2, EMP3, KLF16, FMNL3, CATSPERG, MATCAP1, TESK2, LSM10, FOSL1, AKR1C3,
EED, BCR, MED9, TTI2, LRIG1, MAP2K1, HYCC2, GSKIP, ZNF391, TRIM6-TRIM34, PPFIA3, LFNG, NPHP4, GRAMD1B, REEP5, IQCF2, RIT1, CSNK1E, FRAS1, ZFYVE28, SLCO3A1, PROZ, B4GALT2, LIPT1, MINDY3,
CSNK2A2, IST1, SLC38A6, DDX18, ANP32B, CCDC43, KRCC1, KRT3, CAPN5, NBPF11, FOXRED2, OTUD5, DCHS1, IGLV2-33, C1S, UPF1, LSM12, GPSM3, PATL1, SKA2, ETFDH, EEF2K, CRKL, OR7G3, SF3B4,
POLD1, TMEM87B, APOD, ANXA1, TOP1, COLEC11, XPNPEP2, APBB2, AAMDC, MEF2B, RPF1, WDFY4, MRPS22, PGRMC1, TUBGCP3, KRR1, HOXC6, WDR27, MECOM, XAB2, DUSP10, CFHR4, CCNG1, TM2D1, CRPPA,
DISC1, LYN, HAGH, PANX1, PKD1L2, PDHA1, ZSCAN21, DHCR7, CCDC194, KDSR, DHX34, CITED4, RPS9, PTTG1, FEM1C, BPHL, KLRG1, H3-4, NDRG4, NR1H2, MSRB2, MPZL3, MDH1, CFAP251, ABI3BP,
SDHAF4, NOC3L, HNRNPD, DHRS12, ZBED6, GLYR1, HOMER1, MYL5, ATP6AP1, HBZ, NOL7, TLE3, ZBTB42, EFCAB13, AHRR, GRK2, TEX30, PAAF1, CCDC91, VPS29, ARL5B, SF3B6, PINLYP, ATP6V1F, SPATS1,
SETD5, CD19, FAM193B, NEK1, DNAJC14, COPA, HECTD3, THSD4, ADGRG3, CCN1, CDH15, KLC2, HMBOX1, OSBPL11, SLC35A2, SERPINE1, TASOR2, DOCK2, NXNL2, TDRD3, RBBP7, SMG1, EREG, CDK12, MCCC2,
SMARCA4, HILPDA, SLC36A1, SEC23A, NDUFV3, MBLAC1, CHMP6, AIMP1, MDGA1, BRD8, SH2D4B, C2CD3, NGRN, MTMR10, CLECL1, NR2F2, SPCS3, KCTD3, FAM131C, IQANK1, FBXL16, ACSF3, FZD1, CASTOR2, CIRSR,
ZNF318, CNOT8, FGF5, BHLHE40, PNN, CHKA, FAM86C1P, VPS51, EXOC7, APOBR, DAZAP1, BFSP2, NKAIN1, BAX, ZNF358, CD70, MOSPD1, GAB2, SORCS2, RNF207, SLC12A9, EFCAB10, NFATC3, CNRIP1, POLG,
HHAT, COA5, CLYBL, SLC29A1, PCGF2, TMEM161A, FAM178B, ERMARD, PLPBP, NT5DC2, ARHGEF11, RAB1B, SCLY, FBLL1, SAMD11, KMT2A, MICOS10, GDPD5, TRIM21, KIF22, KYAT3, ACOX3, PTMS, RNASE1, SERPINB6,
PAH, ZNF414, KPNA1, RGL4, ZDHHC7, MZB1, RBBP4, RAPGEF6, CRAT, OXSM, ODR4, RNASEH1, DPM2, CFAP97D1, SIMC1, ATP6V0A1, ACTR1B, SLK, ARHGAP26, CTXN1, RAD52, MTHFR, CHLSN, BOP1, RAB21,
MEAF6, AP1M1, EIF2A, ZNFX1, TEC, POLR2G, NUMBL, CTSS, C6orf62, PRKACA, SNF8, LIN28B, PPP6R1, PLEKHG6, IFT172, PIK3CA, BRD1, CHST10, CALB2, NF1, LCNL1, TEX19, ENDOD1, SCCPDH, ADGRA2,
GPR68, ZFP91, IDH3A, STIM1, CD320, TMEM156, FBXL8, NLRC5, IDH1, NOM1, METTL23, ZDHHC6, ZNF629, FOXL1, ZNF783, TAF4, COXFA4, TMEM9, CCNK, KREMEN2, PTOV1, AMPD3, PSME3IP1, ELK3, CFAP99,
ARK2N, SAMD4B, REL, UBE2W, SLURP1, KHNYN, CKB, ZNF511, NRIP3, CDC73, CARHSP1, RNF168, SNAI1, ALKBH3, ELAVL3, BIRC3, CSTF2T, LAGE3, ARPC5L, SNAI3, RRM2B, TTC9C, ESRRA, TIGD1, NABP1,
SMIM8, IQGAP2, MAP1LC3B2, KLHL22, THRSP, TMEM74B, WDR13, GAL3ST1, WSB1, DRAP1, GH1, DECR1, CLIC5, SFXN2, PIP5K1A, GDPD4, RPP25L, FOXA1, NUP160, EEIG2, CNKSR3, RPS20, HDAC1, PSTPIP1, FRY,
CAPN14, LATS1, CFDP1, BTBD19, UQCC5, CEP85, S100A13, MAPK14, BEX4, EPHX2, UBTF, TMEM131L, ACOXL, AHCTF1, SUPT16H, ZNF200, TM4SF19, ZHX1-C8orf76, SKIC2, CPSF3, RAI14, MRPL54, LETM2, WSB2, B4GAT1,
TOMM34, SECTM1, RBM39, ZKSCAN8, CACYBP, TERF1, ASMTL, UQCC4, HEY1, GABRE, PAPSS1, CCDC97, RAB28, LENG8, NSMF, SLC45A4, GULP1, PKN1, PSPH, KHDC4, ELAC2, DDX21, MIS18BP1, LHX4, PAK1IP1,
THADA, BBS9, TCEANC, PIK3C2B, GTF2I, AGL, MRPL4, BAIAP2L1, KLHL23, ZNRF3, GCA, SCAMP5, LARP7, PGBD2, HMG20A, USP15, SCN5A, ZBTB20, ARID2, ANO6, MSL2, SEMA3E, WIZ, DUSP19, IGF2BP3,
POLE4, ZNF384, NQO2, BRWD3, ALDH5A1, SCARB1, TRMT61B, CA8, PHPT1, GNA13, PHIP, SNRPD3, MEPCE, NSUN3, SLC35F6, ANXA4, TTC7A, SUN1, ACACA, SGK2, UBE2I, CDK5, STX7, SPTLC1, MBLAC2,
TRAF3, CIDEA, RRAGC, GNAS, PRKCE, SLX4, SNX22, ADAT2, LDLRAD4, CBFA2T3, DMD, MAP4K3, H2AC20, STAT5B, FAM227B, SFI1, AKR7A2, MRPL43, SAMD15, ZBTB46, EIF2B3, CYP17A1, ZMPSTE24, PHGDH, KRTAP2-3,
EMILIN1, ACKR3, LEMD2, PAXIP1, CCNT2, RHPN1, IGLV3-32, CLMP, PIM3, TACSTD2, RAB3IL1, NAAA, RHPN2, HDAC5, CCDC102A, VPS28, SAPCD2, TRIM25, OGFR, RUNDC1, GP6, HOXC9, ZNF346, TWF2, VPS13A,
AGFG2, CCT6A, DHX8, RGL2, TMEM64, SLC4A5, CHST3, ANXA6, XXYLT1, PLCXD1, GUF1, NSUN4, UNC45A, CD37, VAV1, YTHDF1, LRFN4, SF3A2, MEX3D, OTUB2, LRRC59, TRUB2, MAJIN, SNRPA, YTHDF3,
SLC2A4RG, USP53, TCEAL8, CEP57L1, NUP153, UFM1, EMX2, TF, ARVCF, ZNF540, RAD51D, RNF182, WEE1, SLC4A1, CYB5R3, PRSS21, DLX1, KRIT1, RBM22, ZNF846, TRIM63, NSMCE2, BCKDHA, CDC25B, TBX3,
RPS27L, PPFIBP2, NBPF15, ADNP, KCMF1, NOP58, SPART, TTC3, MAPK8IP3, GAR1, RUVBL1, HPN, CCDC77, NDRG2, WDR81, MEGF9, PHACTR2, ZNF117, ATP6V0A2, CD33, ZNF124, RTL1, SIK3, AKR1C1, HMGN4,
DRAM1, MIB2, MYL12B, GMPPA, WDHD1, PKNOX1, LCP1, LRRFIP2, LRRC26, SLC39A7, SLC24A1, ZBTB10, FZD8, PTPN4, RAB3A, KLHDC10, MFF, DDX11, TNS3, ZNF442, HSDL1, CTHRC1, CELA2A, FBXO6, MIB1,
TFRC, ST6GALNAC4, UBA1, TTLL13, OAT, NR0B2, PRR12, TMEM139, B3GNT2, PLEKHO2, NAMPT, UBAP2, FAM114A2, ZNF541, IL10RA, SPRY3, COL7A1, RBM18, CMTR1, UCK1, NFXL1, CDC37L1, PTCH1, AHCYL2, TSC22D2,
MRPL19, SMOX, TRPM1, ABCF3, C3, LAMTOR4, EEIG1, RRP9, CDK9, TTC28, XPO1, CPXM1, ANKRD39, ZBTB5, ROGDI, KLHDC9, PRAM1, CLK3, ARHGEF17, ABCF2, KIAA0586, SPTBN4, DSN1, B4GALT1, MAP3K7,
ZNF844, APAF1, SLC33A1, ZNF487, SLC16A1, ADCY7, INPP4B, NBL1, DTWD2, RHOV, WRNIP1, DTL, DNM1, CREB3, DEGS1, SLC25A16, TRAJ23, NAA16, TIPIN, SHBG, THBD, LSM2, B3GNT5, UCKL1, BAG2,
RAB12, PAPPA, DYNC1LI2, ABCA5, WIPI1, PEX11B, NEK9, CDT1, ADAR, PITPNM2, ZNF316, NR6A1, VEGFA, MCU, RPS17, SLX9, SRSF7, MRPL33, XPO6, FZD9, STXBP1, KLHL28, KDM1B, ABHD5, MS4A15,
PPP1R14C, CELSR2, ANKRD11, GATAD2A, MAP7D1, RNGTT, COMMD3-BMI1, TCAIM, CMIP, ACTR3, FBXO30, NT5C2, NCBP2AS2, UTP14A, GOLGA4, SHB, MRGBP, ESD, PGP, SHLD2, PET100, NT5DC3, HDAC6, RGS14, RPS6KC1,
BLTP2, TBC1D10A, KCNJ6, PLPPR2, TMEM169, PIP4K2A, MILR1, TAOK1, ALG13, THUMPD3, SPAG8, KIF16B, EME1, SH2D3A, USP35, ELF4, PLA2G6, FOXN4, PLEC, FURIN, ZCWPW2, DLG2, SLC5A11, TTC6, SUCO,
HTATIP2, AK2, DDX10, NAA80, PLAUR, PI4KA, PNPO, SLC25A30, RNF157, DOP1A, SPAG17, MRM1, GIT2, SNX1, ZNF428, DENND6B, P2RY12, KCNH2, WDR24, HNRNPR, CUEDC1, CHMP2B, HINT2, ACTN2, RUVBL2,
SCRN2, ARHGAP12, RARG, C16orf86, ZNF493, FXYD7, GYPE, SIRT3, FUS, SURF6, KDM2B, ATP6V1H, MYOF, PRKACB, SMG7, SRGN, TMEM39B, ZNF567, USP4, OXSR1, RGS9, FTCDNL1, DCTPP1, EFNA4, FAM216A,
XYLB, TCF3, FAM168B, CCDC107, PIGF, BNIP2, ALG3, NCOR2, MAP3K7CL, CYBRD1, MOB3A, VAX2, EEF1AKMT2, LRRC3C, MED23, GPRC5B, TRIM27, SPATC1, JKAMP, C6orf52, GPS2, SERP1, YBX3, PCSK9, DRC5,
LRRC23, TBCC, CXCL3, POLR3E, REXO4, KRTAP1-3, UBE2D3, TRIM16, ZNF367, PLEKHJ1, HMGN5, ZNF512B, ETFB, KPNB1, RIC8B, WDR11, ZNF263, PSME3, RPL18, RSBN1L, COMMD3, TRIM52, GPS1, RUFY3, RHOQ,
RPS15A, PIWIL4, PLEK2, RFC5, MEX3C, HES5, VIPR1, TGFB2, GBA1, WDR74, USP21, DYNC1I1, G6PD, JAK1, MRPL34, ZC3HAV1, TMEM50B, STX16-NPEPL1, NCOA4, ATP13A4, CHFR, GMNN, TMEM167A, KRTAP2-4, POGLUT2,
DNASE1L3, DNAAF5, PNO1, PCCB, LOC402624, DSTYK, RAP2A, PNRC2, ZNF707, CAPS2, SS18L1, PRRC2B, ATF4, NUCKS1, IL11, JOSD2, NSD1, SESN2, MYBPC2, ZNF281, MNMIP1, SH3BGRL2, FAF2, IARS1, DYSF,
TCIRG1, METTL1, TMEM187, YIF1B, RAD54L, ACAA2, MRPL13, PROKR1, PRIM1, RESF1, SPIB, ST6GALNAC1, TSPAN3, GOLGA7, MAPK15, UBL4A, DRAXIN, ATP6V1E1, ADHFE1, RXRB, SCO2, IDNK, B4GALT4, ECHS1, CRIPAK,
PI4KB, PSMG1, CLUL1, TIMM8A, CCDC134, USP46, ITFG1, SPG21, LGALS1, SEC22C, TEX2, MIF, NDUFAF3, COL13A1, SATB2, ALPK1, SZT2, ENKUR, CYREN, CHD1, CAB39, CEP128, ST18, SCRN3, SCNM1,
RPRD1B, SART1, SEC62, KIAA0319L, FAM117A, SFRP5, KPTN, SLFN13, TEAD4, DZIP3, MYL6B, SMIM20, LOC112694756, ZNF408, KCNC4, SANBR, ITPR3, FIBCD1, RNMT, EFCAB11, STK4, TRAPPC4, NRSN2, EIF4H, TCF4,
EIF3M, EMG1, ANK1, ATP2A2, RBM27, USP5, RIPK4, SORT1, RCC2, ELP6, NIBAN3, PPP1R37, AFG2A, DENND2B, MICALL1, STXBP5, RAC3, RGS16, NUP42, HLCS, SCAP, PITHD1, FSD1L, PLEKHA2, ALKBH1,
ARHGAP18, SNPH, CFHR3, AKR1A1, RMND5B, SDC1, CHPF2, IBA57, HKDC1, MSI2, FAM53A, NFAT5, THYN1, FAM89A, MNAT1, SSX2IP, GNB1L, PIR, RNF187, SRPK1, MORN2, ALPL, NELFB, WDR76, RNASE4,
RFESD, ASIC4, RILP, ORAI2, PARP12, STC2, KLF2, CD300LG, NBPF1, MSMP, CTPS1, TSHZ1, AURKAIP1, GJD3, NKD2, CTSH, INTS13, FAM241B, CPSF2, KCNH5, ZFP36L2, RNF19A, PCNA, EFNA5, MAGEF1,
NOTCH4, TNFAIP2, SSBP4, HTRA2, PPA1, CRTAP, IKBKG, ZEB2, DCBLD2, SLC43A2, SMIM22, LZIC, TIPE2, GPCPD1, PPP1CA, FZD7, HTR5A, KLHL26, EGR3, RNPEPL1, FOXA3, XRN1, PRSS16, PSMD8, ZNF75A,
DNAJC5, STK10, ENTPD6, BAG6, ITPRID2, HDAC9, ETV3, KPNA4, ACTR3C, BCL2L12, REEP3, KIF21A, EP400, HBA1, ADIPOR1, KIAA1958, ZNF808, LMBR1, MTMR4, MICAL2, ELP3, SELENOH, RPL38, TTC22, MAPK8IP1,
EIF2S3, AKNAD1, MAPKAP1, NCBP2, CYSRT1, CDC23, IQCC, OSBP2, WDR82, EIF2AK3, CITED1, SCNN1G, NOMO1, SEMA4G, RHBDF2, ATP5F1D, RABEPK, MPC2, UBALD2, UBP1, ACOT2, PWWP2A, PNISR, ATM, SREBF1,
IRS2, SLC35H1, HIP1R, FCGRT, AVPR2, NDUFC2, DDX39B, AMN1, DNAAF2, H1-0, LRRC27, USP37, RBMX, AMN, EDEM1, GRIK5, STX18, ZBTB34, ZNF641, ARL2-SNX15, RRAS2, MRPL58, M6PR, RPL26, TNFSF9,
TRMT10C, ADGRV1, CXCL2, BRSK1, MIA3, CPAP, SBNO2, CWF19L1, ELK4, REEP6, AEBP2, TGS1, METTL5, LRR1, MSX1, RFC2, SMKR1, VILL, FMC1, RBFOX2, COL8A2, MAPKAPK5, ANP32A, DDAH1, ELOVL6,
ACSL1, IARS2, PDLIM5, MORN1, UBAC1, ACAD9, ARG2, SCMH1, ROPN1L, SLC4A11, CHD2, MAGOH, USP22, PLK3, TYW3, SLC35A3, PASK, ATF7IP, LYPLA2, LRFN2, KIAA0040, RAB42, WNT9A, FTL, ZNF70,
SUCLG1, PXT1, CLPX, TMEM116, RPP25, INO80C, NME1, MYO18A, SCYL3, REPIN1, PDIA2, SERF2, CEBPB, SLC50A1, MKNK2, SEMA3C, MYO1D, ERCC8, OR51J1, KIAA1586, PGAM1, TRIM22, H3-3A, ORC4, FBXO2,
CCPG1, IFT38, CACNA1E, GLUD1, DCTD, EGLN3, TSLIG2, DDN, ORMDL2, SIN3B, KDM3A, RBM47, TMCC2, MYEOV, DIS3L, VWA7, PSMG3, POC1B, ELF3, PIH1D2, FNBP1L, CUL3, RPL41, AIF1, ACER3,
FCSK, CSF1, SLC7A8, COX5B, ETF1, MAML3, PSMD13, TRIM23, EPN1, BAP18, P4HA2, RINL, SLC12A4, TM7SF3, ZNF706, ACAD10, CHD9, ZMYM5, LRP10, GATM, TMEM198, SYTL1, TCF7L1, ZNF18, TMEM63A,
KIF26B, ETS2, EVI5L, ODAD4, PRKCQ, CLTC, FAM149B1, ST20, DCLRE1B, HRAS, PRRC2A, SMARCD1, SLC27A4, SAT2, ZNF837, HOXB4, DUSP8, CPNE7, PDE3B, PCM1, IFITM10, SLC25A53, PPP1R14B, XBP1, VPS9D1,
ECM1, PDE7A, GCN1, SLC22A4, GM2A, EPHB1, PRP4K, PPP1R11, AZU1, DDX50, PTBP1, H2AC25, PGGT1B, VPS41, UBE2B, ARL15, IL7R, TFF1, DMAP1, LAS1L, TSKU, SHC4, FLCN, NCR3, TMEM200B,
KLHL20, MAP3K5, CD52, RNF149, C1QTNF6, PEX6, TMEM247, PLAG1, PFKFB2, PIMREG, EPB41L1, ZMAT3, PCK1, TIMP1, CHIC1, CDC25C, TMSB10, GALNT6, PNMT, ME1, RAB13, GTF2H4, GLB1L2, UGP2, PBX3,
TNFRSF10B, IRF9, ACCS, LYL1, PCNX4, VIM, SNX30, PTMA, ZBTB2, CD226, ARHGAP11B, PILRB, ITPR1, ABHD13, TAFAZZIN, FANCG, GPR18, CDC37, TOMM6, GSDMA, RPS25, ZC3H7A, TM9SF4, ZSWIM7, PNKP,
CKLF-CMTM1, TLE2, MRPS18B, SLC25A25, GSTO1, TBX18, BFAR, PTRH2, KLC1, ZNHIT2, NAALADL2, AFF4, CCAR2, TLCD5, BUB3, TRIB2, TVP23A, CCDC51, CORO1C, HMGA1, FOS, NPRL3, COL23A1, PRMT7, MOCS1
